microRNA set: KLHL3
Species: Homo sapiens
Database: miEAA, miRTarBase mature

microRNAs (40):
hsa-miR-508-5p hsa-miR-595 hsa-miR-1182 hsa-miR-4667-5p hsa-miR-19b-3p hsa-miR-4635 hsa-miR-3941 hsa-miR-6854-5p hsa-miR-3116 hsa-miR-601 hsa-miR-4742-3p hsa-miR-186-3p hsa-miR-7113-5p hsa-miR-3618 hsa-miR-661 hsa-miR-92a-3p hsa-miR-1-3p hsa-miR-6857-5p hsa-miR-18a-5p hsa-miR-329-3p hsa-miR-6882-3p hsa-miR-6715b-3p hsa-miR-18b-5p hsa-miR-4700-5p hsa-miR-603
hsa-miR-6837-5p hsa-miR-8089 hsa-miR-8485 hsa-miR-4450 hsa-miR-19a-3p hsa-miR-7153-3p hsa-miR-7705 hsa-miR-382-5p hsa-miR-6852-5p hsa-miR-4685-5p hsa-miR-7107-3p hsa-miR-6753-3p hsa-miR-5701 hsa-miR-362-3p hsa-miR-4735-3p
